Polycythemia vera ORPHA:729
Homo sapiens, Enrichr library Orphanet Augmented 2021

Set type: genes associated with a disease
Resource: http://www.orphadata.org/

Genes (101):
- ACAP2 (ArfGAP with coiled-coil, ankyrin repeat and PH domains 2)
- ADGRE2 (adhesion G protein-coupled receptor E2)
- ALPK1 (alpha kinase 1)
- ANKRD44 (ankyrin repeat domain 44)
- ARHGAP15 (Rho GTPase activating protein 15)
- BIN2 (bridging integrator 2)
- BRD10 (bromodomain containing 10)
- C11orf21 (chromosome 11 open reading frame 21)
- CARINH (colitis associated IRF1 antisense regulator of intestinal homeostasis)
- CD226 (CD226 molecule)
- CD84 (CD84 molecule)
- CFLAR (CASP8 and FADD like apoptosis regulator)
- CLEC12A (C-type lectin domain family 12 member A)
- CLEC1B (C-type lectin domain family 1 member B)
- CLEC4E (C-type lectin domain family 4 member E)
- CLEC7A (C-type lectin domain containing 7A)
- CR1 (complement C3b/C4b receptor 1 (Knops blood group))
- CREBRF (CREB3 regulatory factor)
- CSF3R (colony stimulating factor 3 receptor)
- CTSS (cathepsin S)
- CXCR2P1 (C-X-C motif chemokine receptor 2 pseudogene 1)
- CYB5R4 (cytochrome b5 reductase 4)
- CYBB (cytochrome b-245 beta chain)
- CYSLTR2 (cysteinyl leukotriene receptor 2)
- DAPP1 (dual adaptor of phosphotyrosine and 3-phosphoinositides 1)
- DDX60L (DExD/H-box 60 like)
- DENND4A (DENN domain containing 4A)
- DOCK8 (dedicator of cytokinesis 8)
- FCGR2C (Fc gamma receptor IIc (gene/pseudogene))
- FCN1 (ficolin 1)
- FGD2 (FYVE, RhoGEF and PH domain containing 2)
- FGL2 (fibrinogen like 2)
- FLACC1 (flagellum associated containing coiled-coil domains 1)
- FYB1 (FYN binding protein 1)
- GAPT (GRB2 binding adaptor protein, transmembrane)
- GBP5 (guanylate binding protein 5)
- GCSAML (germinal center associated signaling and motility like)
- GP9 (glycoprotein IX platelet)
- GPR18 (G protein-coupled receptor 18)
- GVINP1 (GTPase, very large interferon inducible pseudogene 1)
- HACD4 (3-hydroxyacyl-CoA dehydratase 4)
- HEMGN (hemogen)
- HIPK3 (homeodomain interacting protein kinase 3)
- HYCC2 (hyccin PI4KA lipid kinase complex subunit 2)
- IGSF6 (immunoglobulin superfamily member 6)
- IRAG2 (inositol 1,4,5-triphosphate receptor associated 2)
- ITGAM (integrin subunit alpha M)
- ITGAX (integrin subunit alpha X)
- ITSN2 (intersectin 2)
- JAK2 (Janus kinase 2)
- KAT2B (lysine acetyltransferase 2B)
- KLHL6 (kelch like family member 6)
- KMT2C (lysine methyltransferase 2C)
- LILRA1 (leukocyte immunoglobulin like receptor A1)
- LILRB2 (leukocyte immunoglobulin like receptor B2)
- LST1 (leukocyte specific transcript 1)
- LYST (lysosomal trafficking regulator)
- MAP3K1 (mitogen-activated protein kinase kinase kinase 1)
- MAP3K2 (mitogen-activated protein kinase kinase kinase 2)
- MEFV (MEFV innate immunity regulator, pyrin)
- MNDA (myeloid cell nuclear differentiation antigen)
- MORC3 (MORC family CW-type zinc finger 3)
- MPEG1 (macrophage expressed 1)
- MPL (MPL proto-oncogene, thrombopoietin receptor)
- MS4A6A (membrane spanning 4-domains A6A)
- MXD1 (MAX dimerization protein 1)
- MYO1F (myosin IF)
- NCKAP1L (NCK associated protein 1 like)
- NCOA1 (nuclear receptor coactivator 1)
- P2RY13 (purinergic receptor P2Y13)
- PATL2 (PAT1 homolog 2)
- PIAS1 (protein inhibitor of activated STAT 1)
- PIK3CG (phosphatidylinositol-4,5-bisphosphate 3-kinase catalytic subunit gamma)
- PLEK (pleckstrin)
- PPBP (pro-platelet basic protein)
- PTPRC (protein tyrosine phosphatase receptor type C)
- RABGAP1L (RAB GTPase activating protein 1 like)
- RC3H1 (ring finger and CCCH-type domains 1)
- REL (REL proto-oncogene, NF-kB subunit)
- RGS18 (regulator of G protein signaling 18)
- SELP (selectin P)
- SIRPB1 (signal regulatory protein beta 1)
- SLC12A6 (solute carrier family 12 member 6)
- SLFN12L (schlafen family member 12 like)
- SLFN14 (schlafen family member 14)
- SOS2 (SOS Ras/Rho guanine nucleotide exchange factor 2)
- SSH2 (slingshot protein phosphatase 2)
- TAGAP (T cell activation RhoGTPase activating protein)
- TCP11L2 (t-complex 11 like 2)
- TET2 (tet methylcytosine dioxygenase 2)
- TLR1 (toll like receptor 1)
- TLR8 (toll like receptor 8)
- TRAF3IP3 (TRAF3 interacting protein 3)
- TREML1 (triggering receptor expressed on myeloid cells like 1)
- TUBB1 (tubulin beta 1 class VI)
- TUT7 (terminal uridylyl transferase 7)
- UBR2 (ubiquitin protein ligase E3 component n-recognin 2)
- USF3 (upstream transcription factor family member 3)
- USP15 (ubiquitin specific peptidase 15)
- WDFY4 (WDFY family member 4)
- XRN1 (5'-3' exoribonuclease 1)
